Organism: Homo sapiens
Source: GTRD 20.06 (part 2 of 2)
Method: at least one ChIP-seq meta-cluster of the factor in the promoter, -1000 to +100 bp from the transcription start site

Bound genes, continued:
HNRNPL, HNRNPM, HNRNPU, HNRNPUL1, HOGA1, HOTAIRM1, HOXA1, HOXA4, HOXB3, HOXB6, HOXB7, HOXB9, HOXC-AS1, HOXC10, HOXC13, HOXC13-AS, HOXC9, HOXD1, HOXD11, HOXD3, HOXD9, HPS1, HPS3, HPS5, HRAS,
HSD11B1L, HSD17B11, HSD17B4, HSD17B7, HSD52, HSDL1, HSF2, HSP90AA1, HSPA8, HSPA9, HSPBAP1, HSPBP1, HSPG2, HSPH1, HTR1D, HYAL2, HYOU1, IARS1, ICAM1, IDH1, IDH1-AS1, IDUA, IER5, IFI16, IFI6,
IFIT2, IFRD1, IFT122, IGF1R, IGF2BP2, IGF2BP3, IGF2R, IGFLR1, IGHMBP2, IGHV1-3, IKBKE, IL1B, IL1RAP, IL20RB, IL21R, IL23A, IL31RA, IL5, IL6, IL6R, ILF3, ILF3-DT, IMPDH2, INF2, INHBE,
INPP5B, INTS13, INTS6, INTS6-AS1, INTS6L, INTS6L-AS1, INTU, IP6K1, IPO4, IQCK, IQGAP2, IRAG1-AS1, IRF2, IRF2-DT, IRF9, ISG15, ISG20, ISL2, ISLR2, ISOC2, IST1, ITGA7, ITGA8, ITGB1-DT, ITGB3BP,
ITGB4, ITGB5, ITGBL1, ITK, ITPK1, ITPR1, ITPRIP, IWS1, JAG1, JMJD1C, JMJD8, JMY, JPX, JRK, KANSL1L, KAT14, KAT5, KAT6A, KBTBD7, KCNG1, KCNQ2, KCTD16, KCTD5, KCTD7, KDM1B,
KDM4B, KDM4C, KDM6A, KDM6B, KDSR, KHDRBS1, KHK, KHSRP, KIAA0513, KIAA0930, KIAA1328P1, KIAA1549, KIAA1671, KIAA2012, KIDINS220, KIF17, KIF2C, KIF6, KIFC2, KIFC3, KLF11, KLF15, KLF16, KLF2-DT, KLF3,
KLF6, KLHDC2, KLHL12, KLHL22, KLHL24, KLHL28, KLRG1, KLRK1, KMT2A, KMT5A, KNL1, KNOP1, KPNA1, KPNA7, KPTN, KRABD3, KREMEN2, KRT17, KRT34, KRT75, KRT8, KRTAP2-4, KRTAP4-2, KRTAP4-6, KSR1,
KTN1, KYAT1, L1CAM, L2HGDH, LACTB2, LAIR1, LAMA1, LAMP1, LAMP3, LAMP5, LAMTOR1, LAMTOR4, LAP3P2, LAPTM4A, LAPTM4B, LAPTM5, LARP1, LARS1, LARS2, LATS2, LCDR, LCN2, LDAH, LDLR, LFNG,
LGALS3BP, LGALS8, LGALS8-AS1, LGALSL, LGR4, LHFPL2, LHX2, LIG3, LIMA1, LIMD2, LIN37, LIN52, LIN54, LIN7B, LINC-PINT, LINC00240, LINC00471, LINC00547, LINC00632, LINC00640, LINC00652, LINC00687, LINC00706, LINC00839, LINC00857,
LINC01010, LINC01011, LINC01012, LINC01111, LINC01132, LINC01134, LINC01227, LINC01234, LINC01255, LINC01260, LINC01291, LINC01359, LINC01366, LINC01404, LINC01431, LINC01502, LINC01537, LINC01619, LINC01629, LINC01634, LINC01638, LINC01639, LINC01671, LINC01703, LINC01730,
LINC01742, LINC01787, LINC01844, LINC01884, LINC01910, LINC01943, LINC01960, LINC01970, LINC02015, LINC02098, LINC02104, LINC02112, LINC02124, LINC02213, LINC02243, LINC02331, LINC02410, LINC02434, LINC02449, LINC02509, LINC02518, LINC02542, LINC02554, LINC02569, LINC02572,
LINC02614, LINC02615, LINC02709, LINC02843, LINC02863, LINC02945, LINC02983, LINC02985, LINC03033, LINC03099, LINS1, LIPT2, LIPT2-AS1, LMBR1L, LMLN, LMNA, LMNB1, LMNB1-DT, LMO4, LMTK2, LNCATV, LNPK, LOC100287808, LOC100288416, LOC100288637,
LOC100420096, LOC100420247, LOC100420385, LOC100420647, LOC100652758, LOC101927018, LOC101927588, LOC101927661, LOC101927769, LOC101928008, LOC101928708, LOC101928924, LOC101929408, LOC101930276, LOC105370777, LOC105371956, LOC105372165, LOC105373440, LOC105376174, LOC105378933, LOC105379311, LOC107984948, LOC107986277, LOC112268136, LOC124900193,
LOC124900275, LOC124900436, LOC124901355, LOC124901508, LOC124902629, LOC124903523, LOC124903629, LOC124904580, LOC124904686, LOC124904890, LOC124904917, LOC124905013, LOC124906892, LOC124909376, LOX, LPAL2, LPIN2, LPP, LRBA, LRIF1, LRIG1, LRIG3, LRIG3-DT, LRP6, LRPPRC,
LRRC2-AS1, LRRC37A3, LRRC37B, LRRC41, LRRC49, LRRC4C, LRRC56, LRRC75B, LRRC8D, LRRFIP2, LTAP1, LTBP4, LTBR, LUC7L2, LUCAT1, LURAP1L-AS1, LYPD1, LYRM1, LYST, LZTFL1, M6PR, MAB21L3, MAD2L1, MAEA, MAEL,
MAFF, MAFK, MAGI2-AS3, MAGOH, MAGOH-DT, MAL2, MALAT1, MAML1, MAN1C1, MANF, MAP1B, MAP1LC3B, MAP2K4P1, MAP2K5, MAP2K6, MAP2K7, MAP3K12, MAP3K5-AS1, MAP7D1, MAPK12, MAPK13, MAPK14, MAPK3, MAPK6, MAPK8IP3,
MAPKAPK3, MAPRE1, MAPRE2, MARCHF1, MARCHF8, MARF1, MARK2, MARK4, MARS1, MAST3, MAT2A, MAT2B, MATR3, MAX, MB, MBD4, MBD6, MBNL1, MBP, MBTD1, MCC, MCCC1, MCCC2, MCF2L, MCF2L2,
MCM2, MCM7, MCM8, MCMBP, MCOLN1, MCRIP1, MCTS1, MDC1, MDM4, MDP1, MED13, MED13L, MED15, MED20, MED28, MED28-DT, MED30, MED7, MEF2D, MEG3, MEGF11, MEGF9, MEIS1, MEIS2, METAP1D,
Metazoa_SRP, METRN, METTL14, METTL14-DT, METTL16, METTL21A, MEX3C, MEX3D, MFAP2, MFAP4, MFF, MFF-DT, MFHAS1, MFSD1, MFSD11, MGA, MGAT3, MIA2-AS1, MIB1, MICAL2, MICALL1, MICOS13, MICU1, MIDEAS, MIDN,
MIEF1, MIEN1, MIGA2, MIMS1, MINDY2, MINDY2-DT, MIPEP, MIPEPP3, MIR100HG, MIR1288, MIR155HG, MIR1915, MIR199A1, MIR23A, MIR27A, MIR298, MIR301A, MIR3143, MIR3165, MIR33B, MIR345, MIR3611, MIR3668, MIR378D2HG, MIR3928,
MIR3929, MIR3973, MIR4293, MIR4435-1, MIR4435-2, MIR4439, MIR4470, MIR4472-2, MIR4479, MIR4482, MIR4512, MIR4521, MIR4522, MIR454, MIR4676, MIR4757, MIR5092, MIR5093, MIR548AJ1, MIR548AW, MIR5689, MIR5696, MIR5700, MIR5702, MIR583,
MIR616, MIR6511B2, MIR6777, MIR6821, MIR759, MIRLET7I, MIRLET7IHG, MIS18BP1, MITD1, MKLN1, MLF2, MLH1, MLPH, MLX, MMP1, MMP11, MMP19, MMP2, MMP3, MMS19, MOGS, MORC2, MOSPD2, MPG, MPP4,
MPPE1, MRC2, MRPL15, MRPL21, MRPL30, MRPL36, MRPL44, MRPL54, MRPS15, MRPS18C, MRPS2, MRPS30, MRPS30-DT, MRRF, MSANTD3, MSI2, MT1F, MT2A, MTAP, MTCH1, MTCH2, MTDH, MTERF3, MTF2, MTHFD1,
MTHFD1L, MTHFD2L, MTHFR, MTM1, MTND1P9, MTO1, MTSS2, MUS81, MVK, MXD3, MYDGF, MYEF2, MYH9, MYL12-AS1, MYL12A, MYL12B, MYO10, MYO18B, MYO1B, MYO1F, MYO3B-AS1, MYO5B, MYO9A, NAA40, NAA60,
NAB2, NADK, NADK2, NAGLU, NAGPA, NAP1L4, NAPA, NARF, NARF-AS2, NARS1, NATD1, NAV2-AS5, NBR1, NBR2, NCBP1, NCOA5, NCOA6, NCOA7, NCR3LG1, NDRG1, NDST1, NDUFA12, NDUFA7, NDUFAF6, NDUFS2,
NDUFS4, NDUFS6, NDUFV2-AS1, NDUFV3, NEAT1, NECAP1, NEDD4L, NEDD8, NEDD8-MDP1, NEGR1, NEIL3, NEK10, NEK4P2, NEK6, NEK8, NEMP1, NET1, NEU1, NEURL2, NF1, NFASC, NFATC3, NFE2L1, NFE2L2, NFIL3,
NFKBIA, NFKBID, NFKBIL1, NFKBIZ, NFU1, NFX1, NGLY1, NHEJ1, NIBAN2, NICN1, NID2, NINJ2-AS1, NINL, NIPA1, NIPA2, NISCH, NKIRAS2, NKPD1, NLGN4Y-AS1, NLN, NLRC4, NLRC5, NLRP1, NME1, NME1-NME2,
NNMT, NNT, NOD2, NOL7, NOL8, NOP10, NOP14, NORAD, NOX5, NPIPB8, NPL, NPLOC4, NPTN, NPTX1, NPY1R, NQO2, NQO2-AS1, NR1D1, NR1D2, NR1H3, NR2E3, NR2F2, NR2F2-AS1, NR3C1, NR3C2,
NR4A1, NRAS, NRBF2, NRG4, NRL, NRXN3, NSD2, NSMAF, NSMCE1-DT, NSMCE2, NSUN2, NT5C3A, NT5DC3, NTHL1, NTMT1, NTPCR, NUAK2, NUCB2, NUCLEOLIN, NUDCD3, NUDT1, NUDT14, NUDT19P4, NUDT4, NUP188,
NUP35, NUP58, NUP93, NUP98, NUS1, NUSAP1, NUTM1, NUTM2B-AS1, NXN, OAZ1, OCIAD1, ODAD1, ODAD3, ODC1, ODF2, OGDHL, OGFOD2, OIP5, OIP5-AS1, OLFM2, OLIG2, OLR1, OPLAH, OR10J6P, OR10S1,
ORAI1, ORAI2, ORC1, ORMDL1P1, OSBP, OSBPL10, OSBPL1A, OSBPL7, OSBPL8, OSER1, OSER1-DT, OSGEP, OSGIN2, OSMR, OSTM1, OTUD1, OTUD3, OTUD7A, OTULIN, OXCT1, P2RY11, P2RY8, P4HA2, PABPC1, PACSIN2,
PAEP, PAFAH2, PALLD, PALM2, PAM16, PANK3, PARD6A, PARL, PARP6, PARP8, PATL1, PAWR, PBRM1, PBX1, PBXIP1, PC, PCAT19, PCBP1, PCBP1-AS1, PCBP2, PCCB, PCED1A, PCGF2, PCGF3-AS1, PCID2,
PCK2, PCM1, PCMT1, PCYOX1, PDAP1, PDCD1LG2, PDCD6, PDCD6IP, PDCD6IPP2, PDE2A, PDHA1P1, PDK2, PDLIM1, PDLIM7, PDP1, PDP2, PDPR, PDPR2P, PDS5A, PDXDC1, PDXDC2P, PDXDC2P-NPIPB14P, PEAK1, PECR, PEPD,
PER1, PES1, PEX16, PEX7, PFDN1, PGAP2, PGAP6, PGM1, PGM5P2, PHACTR1, PHACTR4, PHC2, PHC3, PHF12, PHF20, PHF3, PHKG2, PHLDB1, PHLDB2, PHYKPL, PI4K2B, PI4KA, PIAS4, PICALM, PIERCE1,
PIGP, PIK3C3, PIK3CD, PIK3CD-AS2, PIM1, PIP4K2C, PIP4P1, PIP5K1A, PITPNM1, PITX1-AS1, PIWIL2, PKD1, PKD1P6, PKM, PKN1, PKN2, PKP3, PLA2G12A, PLA2G4C, PLA2G6, PLAU, PLBD2, PLCXD1, PLCXD2, PLD3,
PLD6, PLEKHA6, PLEKHA7, PLEKHG4B, PLEKHG5, PLEKHG7, PLEKHH3, PLGRKT, PLIN2, PLOD2, PLPP2, PLRG1, PLTP, PLXND1, PMM1, PNN, PNP, PNPLA1, PNPLA2, PNPLA8, PNPO, PNPT1, PNRC1, POC1A, POGLUT1,
POGLUT3, POLD3, POLDIP2, POLE3, POLI, POLK, POLM, POLQ, POLR1B, POLR1G, POLR2B, POLR3A, POLR3E, POP1, PPA1, PPA2, PPARD, PPCS, PPFIA4, PPFIBP2, PPHLN1, PPIG, PPIL3, PPIL6, PPL,
PPM1F, PPP1R12B, PPP1R12C, PPP1R13L, PPP1R15B, PPP1R3C, PPP1R3D, PPP2R2D, PPP3R1, PPP4R4, PPT1, PRAF2, PRCP, PRDM15, PRDX4, PRDX5, PRECSIT, PRELID1, PRELID3B, PREPL, PRH1, PRICKLE2-AS3, PRIM2, PRIMPOL, PRKAG2,
PRKAR1A, PRKAR2B, PRKCH, PRKCSH, PRLR, PRMT3, PRMT9, PRNP, PRPF3, PRPF31, PRPF38A, PRPF39, PRPF39-DT, PRPSAP2, PRR13, PRR4, PRR5, PRR5-ARHGAP8, PRR5L, PRRC2C, PRUNE2, PRXL2A, PSAPL1, PSAT1, PSG6,
PSMB1, PSMB10, PSMB3, PSMB4, PSMB5, PSMD1, PSMD7, PSMD9, PSME3IP1, PSORS1C1, PTBP1, PTCH1, PTDSS1, PTENP1-AS, PTGER4, PTK2, PTMA, PTOV1, PTP4A3, PTPDC1, PTPN12, PTPRB, PTPRG, PTPRH, PTPRM,
PTPRQ, PTPRS, PTTG1IP, PTX3, PUS10, PUSL1, PVT1, PYCR1, PYCR2, QKI, QSOX2, QTRT1, QTRT2, R3HDM1, RAB11FIP5, RAB21, RAB22A, RAB24, RAB29, RAB2B, RAB31, RAB39A, RAB39B, RAB3D, RAB3GAP2,
RAB3IL1, RAB3IP, RAB5A, RAB7A, RAB7B, RABEP1, RACK1, RAD23A, RAD23B, RAD50, RAD51AP1, RAD51B, RAD51D, RAD54B, RAD9A, RAET1K, RAI14, RAMACL, RAN, RAPGEF2, RAPGEF3, RAPH1, RARA, RARG, RASGRF2,
RASGRP2, RASSF2, RASSF8, RASSF8-AS1, RBBP4, RBBP6, RBM15B, RBM18, RBM19, RBM27, RBM27-POU4F3, RBM39, RBM43, RBM45, RBM5, RBMS3-AS3, RBPJ, RBX1, RC3H2, RCAN1, RCBTB1, RCC1, RCCD1, RCHY1, RDH11,
RDUR, RELB, RELL1, REN, REPIN1, RERGL, REST, RETREG2, REV1, REXO2, RFESD, RFFL, RFK, RFX2, RGL1, RGS20, RGS3, RGS7, RHBDF1, RHBDF2, RHEBL1, RHNO1, RHOQ, RIC1, RIDA,
RIMKLB, RIMOC1, RIPOR3, RITA1, RLBP1, RLF, RMC1, RMDN3, RMI2, RMND1, RMND5A, RN7SKP110, RN7SKP114, RN7SKP192, RN7SKP222, RN7SKP235, RN7SKP241, RN7SKP34, RN7SKP50, RN7SL30P, RN7SL418P, RN7SL454P, RN7SL741P, RNA5SP111, RNA5SP146,
RNA5SP168, RNA5SP196, RNA5SP219, RNA5SP38, RNA5SP441, RNASEK, RNASEK-C17orf49, RND3, RNF114, RNF138P2, RNF14, RNF145, RNF146, RNF149, RNF166, RNF181, RNF185, RNF187, RNF212, RNF214, RNF220, RNF227, RNFT2, RNH1, RNMT,
RNU2-17P, RNU2-6P, RNU4-41P, RNU4-73P, RNU4-76P, RNU6-1, RNU6-1003P, RNU6-1013P, RNU6-1121P, RNU6-112P, RNU6-1187P, RNU6-1220P, RNU6-1272P, RNU6-1291P, RNU6-135P, RNU6-263P, RNU6-313P, RNU6-316P, RNU6-384P, RNU6-411P, RNU6-466P, RNU6-524P, RNU6-545P, RNU6-63P, RNU6-925P,
RNU6-939P, RNU6ATAC32P, RNU7-55P, RNVU1-15, RNVU1-27, ROBO4, ROR1-AS1, ROR2, RP1, RPA1, RPF2, RPGR, RPL13A, RPL13AP12, RPL13AP20, RPL19, RPL23, RPL23AP5, RPL23AP79, RPL31, RPL31P43, RPL34, RPL34-DT, RPL36, RPL4P6,
RPL6, RPL7AP82, RPL7P12, RPL7P30, RPRD2, RPS13, RPS20P28, RPS24, RPS27, RPS28, RPS3AP44, RPS6P8, RPS7, RPUSD4, RRAGB, RRAGC, RRAGC-DT, RRAS2, RRBP1, RREB1, RRM2B, RRN3P1, RSPRY1, RSRC2, RSU1,
RTF1, RTL8A, RTN4, RUBCNL, RUFY1, RUSC1, RUSC1-AS1, RUVBL1, RWDD4, RXFP4, S100A11, S100A16, S100A6, S100PBP, S1PR1, SACK1G, SAE1, SALL4, SAMD4A, SAP30BP, SARM1, SASH1, SATB2, SAXO5, SBF2,
SBNO1, SBNO1-AS1, SBNO2, SC5D, SCAMP3, SCAPER, SCAT2, SCG5, SCLT1, SCLY, SCMH1, SCN4B, SCN8A, SCNN1A, SCOC, SCPEP1, SCRN1, SCYL1, SDAD1P1, SDC1, SDC2, SDF4, SDHAF3, SDR39U1, SEC11A,
SEC11C, SEC14L2, SEC23IP, SEC24D, SEH1L, SEL1L3, SEMA4C, SENP7, SENP8, SEPTIN11, SEPTIN2, SEPTIN3, SEPTIN4-AS1, SEPTIN7P1, SEPTIN9, SERF2, SERPINB2, SERPINB8, SERPINF1, SESN2, SET, SETD3, SETD5, SETD6, SETMAR,
SEZ6, SEZ6L2, SF3B1, SFR1, SFXN2, SFXN4, SGK1, SGO1, SGPP1, SGSH, SH2B2, SH2B3, SH2D3C, SH2D5, SH2D6, SH3BP4, SH3GL3, SH3TC2, SHANK2, SHC1, SHC4, SHH, SHKBP1, SHMT1, SHMT2,
SHOC2, SHPK, SHTN1, SIAH1, SIK3, SIL1, SIRAL1, SIRT1, SIRT4, SKA1, SKAP2, SKIC8, SKOR1-AS1, SKP1, SLC11A2, SLC12A4, SLC12A5, SLC12A6, SLC12A7, SLC12A8, SLC12A9, SLC12A9-AS1, SLC13A3, SLC16A1, SLC16A13,
SLC16A5, SLC16A6, SLC19A1, SLC19A3, SLC1A4, SLC1A5, SLC22A11, SLC22A2, SLC22A23, SLC22A4, SLC22A5, SLC25A12, SLC25A13, SLC25A26, SLC25A28, SLC25A29, SLC25A32, SLC25A33, SLC25A38, SLC25A46, SLC25A51, SLC26A11, SLC26A2, SLC26A4, SLC27A5,
SLC2A1, SLC2A1-DT, SLC2A14, SLC2A4RG, SLC31A2, SLC33A1, SLC35A5, SLC35B2, SLC35C1, SLC35D1, SLC35D4, SLC35E3, SLC35F2, SLC35F6, SLC35H1, SLC36A1, SLC36A3, SLC37A3, SLC38A1, SLC38A2, SLC38A2-AS1, SLC38A7, SLC39A11, SLC39A14, SLC3A2,
SLC43A1, SLC45A4, SLC48A1, SLC49A4, SLC4A2, SLC60A2, SLC60A2-DT, SLC61A1, SLC67A1, SLC68A1, SLC7A11, SLC7A7, SLC9A1, SLC9A5, SLC9A8, SLC9B1, SLF2, SMAD1, SMAD3, SMAD4, SMAD6, SMAD7, SMAGP, SMARCA2, SMARCAD1,
SMARCAD1-DT, SMARCD3, SMC3, SMCR8, SMIM14, SMIM14-DT, SMIM20, SMIM5, SMPD2, SMPDL3B, SMURF1, SMURF2, SMYD4, SNAP29, SNAPC5, SNHG17, SNHG25, SNN, SNORA21, SNORA48, SNORA50C, SNORA80D, SNORC, SNORD104, SNORD12B,
SNORD1A, SNORD96A, SNRNP48, SNRPA, SNRPCP11, SNRPE, SNX1, SNX16, SNX2, SNX21, SNX25P1, SNX27, SNX29P2, SNX30, SNX30-DT, SNX8, SOCS2, SOCS5, SOD2, SORBS3, SOS2, SOX2-OT, SOX5-AS1, SP140, SPAG1,
SPAG4, SPART, SPART-AS1, SPATA2, SPATA24, SPATS2, SPCS2, SPEF2, SPEG, SPHK1, SPINT1-AS1, SPNS1, SPNS2, SPNS3, SPOCD1, SPOCK1, SPOP, SPPL3, SPR, SPRED1, SPRED2, SPRED3, SPRING1, SPRY4, SPRYD4,
SPTBN5, SPX, SQSTM1, SRCAP, SRCIN1, SRD5A1, SRD5A3, SREBF1, SRF, SRI, SRM, SRP14-DT, SRP72, SRPRA, SRPX2, SRSF2, SRSF3, SSB, SSR1, SSR3, SSTR1, ST3GAL5, ST6GALNAC3, STAM, STAMBP,
STARD10, STARD13, STAT6, STAU1, STAU2, STC1, STC2, STEEP1, STIM2, STIM2-AS1, STIP1, STK17B, STK25, STK3, STK38L, STK4, STK4-DT, STK40, STMN1, STRA6, STRBP, STT3B, STUM, STX16, STX16-NPEPL1,
STX4, STX6, STX8, STXBP1, STXBP5-AS1, SUB1, SUCLG1, SUMF2, SUMO3, SUPT5H, SUPV3L1, SWAP70, SYBU, SYCE1, SYCE3, SYCP2L, SYNC, SYNCRIP, SYNGR1, SYNJ2, SYNPO, SYNPO2, SYNRG, SYPL2, SYT12,
SYT7, SYTL2, TAB2, TADA1, TAF1, TAF15, TAF1D, TAF4B, TAF5, TAF6L, TAGLN2, TAL1, TARS1, TAS2R1, TAS2R18P, TASP1, TBC1D13, TBC1D15, TBC1D16, TBC1D17, TBC1D20, TBC1D24, TBC1D5, TBC1D8, TBC1D8-AS1,
TBC1D9, TBCEL, TBK1, TBL1X, TBP, TCEAL1, TCEAL3, TCEAL8, TCEANC, TCF3, TCF7L2, TCN2, TEF, TENM2, TENM4-AS1, TENT5A, TESK2, TEX10, TEX2, TEX26-AS2, TEX41, TFAP2A, TFAP4, TFB1M, TFDP2,
TFE3, TFEB, TFPI2, TFPT, TFRC, TGFBI, TGIF1, TGM1, THADA, THAP1, THAP5, THAP8, THNSL1, THOC1, THRA, THRAP3, THSD7B, THUMPD2, THUMPD3-AS1, TIAM2, TIGD2, TIGD5, TIGD6, TIMELESS, TIMM13,
TIMM44, TIMM8A, TIMM9, TIMMDC1, TINAGL1, TIPARP, TJAP1, TLCD1, TLCD2, TLE3, TLE6, TLL1, TLN2, TLR5, TM4SF4, TM9SF4, TMBIM6, TMC6, TMED1, TMED10, TMED7, TMED7-TICAM2, TMEFF2, TMEM102, TMEM114,
TMEM116, TMEM120B, TMEM126B, TMEM131, TMEM132A, TMEM14A, TMEM14B, TMEM14B-DT, TMEM150A, TMEM156, TMEM169, TMEM18, TMEM184C, TMEM201, TMEM205, TMEM222, TMEM232, TMEM260, TMEM268, TMEM33, TMEM39A, TMEM40, TMEM41B, TMEM42, TMEM50A,
TMEM52B, TMEM63C, TMEM68, TMEM71, TMEM80, TMEM9, TMOD3, TMX1, TNC, TNFAIP3, TNFAIP6, TNFRSF10B, TNFRSF1A, TNFRSF9, TNIP1, TNKS2, TNKS2-DT, TNPO1, TNPO3, TNS1, TOGARAM1, TOM1, TOM1L2, TOMM20, TOP3A,
TOP3B, TOR3A, TOX4, TPCN1, TPD52L2, TPI1P2, TPM1, TPM4, TPMT, TPP1, TPRA1, TPRXL, TPST2, TPT1, TRAC, TRAF2, TRAJ10, TRAJ11, TRAJ23, TRAJ3, TRAPPC2L, TRAPPC3, TRAPPC8, TRBV12-2, TREX1,
TRIB1, TRIB3, TRIM11, TRIM2, TRIM25, TRIM34, TRIM56, TRIM63, TRIM69, TRIML2, TRIP11, TRIP6, TRMT1, TRMT10B, TRMT112, TRMT6, TRPC4AP, TRPM7, TRPM8, TRPV3, TRUB1, TSC1, TSC2, TSEN15, TSGA10,
TSLIG1, TSN, TSPAN1, TSPAN19, TSPAN31, TSR2, TSR3, TTC14, TTC14-DT, TTC3, TTC39A, TTC39C-AS1, TTC7A, TTF2, TTLL11, TTLL4, TUBA1B, TUBB, TUBB6, TUBGCP3, TULP3, TULP4, TXK, TXLNG, TXNDC12,
TXNDC15, TXNIP, TXNL1, TXNRD1, TXNRD1-AS1, U2SURP, U2SURP-AS1, U62317.1, UACA, UBA52, UBAC2, UBALD2, UBAP2, UBAP2L, UBB, UBC, UBE2B, UBE2C, UBE2D3, UBE2D4, UBE2F, UBE2F-SCLY, UBE2J1, UBE2Q1, UBE4B,
UBFD1, UBN1, UBR4, UBTD1, UBXN1, UBXN11, UBXN6, UCHL1, UCK2, UCKL1, UCP2, UHRF2, ULBP1, ULK3, UNC79, UNKL, UNKL-AS1, UPF3A, UQCC5, UQCC6, UQCR11, UQCRC2, URGCP, UROD, UROS,
USB1, USP14, USP2, USP2-AS1, USP27X, USP27X-DT, USP28, USP31, USP32, USP36, USP39, USP40, USP43, USP45, USP49, USP9X, UTP11, UTP18, UTP20, UTP25, UTP4, UTRN, VAC14, VAPA, VBP1,
VCAM1, VEGFA, VEPH1, VEZF1, VGF, VGLL4, VHL, VIM, VLDLR, VLDLR-AS1, VMA12, VPS16, VPS26A, VPS33A, VPS37B, VPS41, VPS45, VPS50, VPS72, VPS8, VPS9D1, VRK3, VSIG10L, VTN, VWA8,
WARS1, WASF1, WASHC2A, WASHC2C, WASHC2FP, WASHC4, WASHC5, WBP2, WDFY3, WDFY3-AS2, WDPCP, WDR17, WDR25, WDR43, WDR44, WDR62, WDR7, WDR75, WDR77, WDR81, WDR82, WDR90, WDSUB1, WEE1, WHAMM,
WIPI1, WLS, WNK4, WNT10B, WNT5A, WRAP53, WSB1, WSB2, WSCD1, WWC2, WWP2, XIRP1, XKR9, XPC, XPNPEP1, XPO1, XPOT, XRCC5, XRN1, XRN2, XRRA1, XXYLT1, YAF2, YAP1, YARS1,
YBX2, YBX3, YIPF4, YJU2B, YME1L1, YPEL5, YTHDF1, Y_RNA, Z82244.2, Z95114.4, ZAR1L, ZBED3, ZBED3-AS1, ZBTB1, ZBTB10, ZBTB20, ZBTB24, ZBTB25, ZBTB35, ZBTB38, ZBTB40, ZBTB44, ZBTB44-DT, ZBTB7A, ZBTB9,
ZC2HC1A, ZC3H11D, ZC3H12A, ZC3H12C, ZC3H12D, ZC3H18, ZC3H3, ZC3H4, ZCCHC2, ZCCHC8, ZCCHC9, ZEB2, ZFAND4, ZFHX4, ZFHX4-AS1, ZFP36L1, ZFR, ZFTRAF1, ZFYVE26, ZIC1, ZKSCAN7P1, ZMAT2, ZMYM6, ZMYND12, ZNF106,
ZNF132, ZNF143, ZNF143-AS1, ZNF146, ZNF16, ZNF169, ZNF202, ZNF217, ZNF221, ZNF223, ZNF268, ZNF276, ZNF276-AS1, ZNF280A, ZNF292, ZNF316, ZNF318, ZNF322, ZNF324, ZNF331, ZNF335, ZNF33B, ZNF385D-AS2, ZNF414, ZNF486,
ZNF503, ZNF503-AS2, ZNF507, ZNF510, ZNF512, ZNF526, ZNF544, ZNF548, ZNF561-AS1, ZNF565, ZNF566, ZNF566-AS1, ZNF579, ZNF584, ZNF587, ZNF638, ZNF641, ZNF669, ZNF705A, ZNF706, ZNF726, ZNF766, ZNF767P, ZNF775, ZNF789,
ZNF800, ZNF84, ZNF84-DT, ZNF892, ZNF90, ZNF93, ZNHIT2, ZNRF2, ZSWIM2, ZSWIM5, ZW10, ZZZ3

Factor: DDIT3 (DNA damage inducible transcript 3)
